# PMC8246774-AJT-21-2188-s004.xlsx-Suplemental Data 2 DGF Genelist-UP

Organism: Homo sapiens
Source: Enrichr library Rummagene signatures
Set type: gene sets mined from supplementary tables of open-access papers
Resource: https://rummagene.com/

Labelled up (87):
- ADAM12 (ADAM metallopeptidase domain 12)
- ADAM19 (ADAM metallopeptidase domain 19)
- ADGRE2 (adhesion G protein-coupled receptor E2)
- ADGRE5 (adhesion G protein-coupled receptor E5)
- AMBP (alpha-1-microglobulin/bikunin precursor)
- APCDD1 (APC down-regulated 1)
- BCL11B (BCL11 transcription factor B)
- BCL6B (BCL6B transcription repressor)
- BUB1 (BUB1 mitotic checkpoint serine/threonine kinase)
- CD44 (CD44 molecule (IN blood group))
- CILP (cartilage intermediate layer protein)
- CLCF1 (cardiotrophin like cytokine factor 1)
- COL15A1 (collagen type XV alpha 1 chain)
- COL3A1 (collagen type III alpha 1 chain)
- COL6A3 (collagen type VI alpha 3 chain)
- CTHRC1 (collagen triple helix repeat containing 1)
- CTSS (cathepsin S)
- DACT1 (dishevelled binding antagonist of beta catenin 1)
- DKK3 (dickkopf Wnt signaling pathway inhibitor 3)
- ENC1 (ectodermal-neural cortex 1)
- ENO2 (enolase 2)
- EPHA3 (EPH receptor A3)
- FAP (fibroblast activation protein alpha)
- FHL3 (four and a half LIM domains 3)
- FN1 (fibronectin 1)
- GBP5 (guanylate binding protein 5)
- GPR132 (G protein-coupled receptor 132)
- GPR65 (G protein-coupled receptor 65)
- GSTT2 (glutathione S-transferase theta 2 (gene/pseudogene))
- GSTT2B (glutathione S-transferase theta 2B)
- HAS2 (hyaluronan synthase 2)
- HEYL (hes related family bHLH transcription factor with YRPW motif like)
- IL10RA (interleukin 10 receptor subunit alpha)
- IL11 (interleukin 11)
- IL1R2 (interleukin 1 receptor type 2)
- IRF8 (interferon regulatory factor 8)
- ISLR (immunoglobulin superfamily containing leucine rich repeat)
- ITGA5 (integrin subunit alpha 5)
- ITGB6 (integrin subunit beta 6)
- ITK (IL2 inducible T cell kinase)
- KCNK10 (potassium two pore domain channel subfamily K member 10)
- KCNMA1 (potassium calcium-activated channel subfamily M alpha 1)
- KIF21B (kinesin family member 21B)
- KLHL6 (kelch like family member 6)
- KRT80 (keratin 80)
- LAMC2 (laminin subunit gamma 2)
- LCP2 (lymphocyte cytosolic protein 2)
- LGALS4 (galectin 4)
- LIF (LIF interleukin 6 family cytokine)
- LMNB1 (lamin B1)
- MANEAL (mannosidase endo-alpha like)
- MAP2K3 (mitogen-activated protein kinase kinase 3)
- MDK (midkine)
- MEIS3 (Meis homeobox 3)
- MEIS3P1 (Meis homeobox 3 pseudogene 1)
- MEIS3P2 (Meis homeobox 3 pseudogene 2)
- MMP11 (matrix metallopeptidase 11)
- MMP9 (matrix metallopeptidase 9)
- NETO2 (neuropilin and tolloid like 2)
- NLRP3 (NLR family pyrin domain containing 3)
- PKMYT1 (protein kinase, membrane associated tyrosine/threonine 1)
- PLAU (plasminogen activator, urokinase)
- PLAUR (plasminogen activator, urokinase receptor)
- PLXDC1 (plexin domain containing 1)
- PRDM1 (PR/SET domain 1)
- PTPRE (protein tyrosine phosphatase receptor type E)
- PXDN (peroxidasin)
- RAB19 (RAB19, member RAS oncogene family)
- RIPPLY1 (ripply transcriptional repressor 1)
- RUNX3 (RUNX family transcription factor 3)
- SLC16A13 (solute carrier family 16 member 13)
- SLC1A4 (solute carrier family 1 member 4)
- SYT16 (synaptotagmin 16)
- TAGAP (T cell activation RhoGTPase activating protein)
- TCIM (transcriptional and immune response regulator)
- TGFBI (transforming growth factor beta induced)
- TIMP1 (TIMP metallopeptidase inhibitor 1)
- TMEM119 (transmembrane protein 119)
- TNC (tenascin C)
- TRIM16 (tripartite motif containing 16)
- TRIM16L (tripartite motif containing 16 like (pseudogene))
- UBASH3B (ubiquitin associated and SH3 domain containing B)
- UCHL1 (ubiquitin C-terminal hydrolase L1)
- URB2 (URB2 ribosome biogenesis homolog)
- VCAN (versican)
- WDFY4 (WDFY family member 4)
- WFDC2 (WAP four-disulfide core domain 2)

Study: PMC8246774
